Gene list: GTF3C5
Species: Homo sapiens
Database: Harmonizome dataset Pathway Commons Protein-Protein Interactions
Description: general transcription factor IIIC, polypeptide 5, 63kDa.  (NCBI Entrez Gene Database, 9328)
Link: http://www.ncbi.nlm.nih.gov/gene/9328
Set type: interacting protein
Association: protein-protein associations from low-throughput or high-throughput protein-protein interaction data
Measurement: association by data aggregation

Genes (1239):
ABCF1, ABCF3, ABHD12, ACAD11, ACOT8, ACSM2B, ACTB, ACTL6A, ACTN1, ACTN3, ACTR1A, ACTR2, ACTR3, ADNP, ADRM1, AFG2A, AFG3L2, AGK, AHNAK, AIFM1, AIMP1, AIMP2, AKAP1, AKAP8, AKAP8L,
AKAP9, ALG1, ALYREF, ANAPC1, ANAPC2, ANAPC5, ANAPC7, ANKFY1, ANLN, ANXA11, ANXA2, ANXA7, AP1B1, AP1G1, AP2A1, ARCN1, ARFIP1, ARGLU1, ARHGEF1, ARHGEF2, ARID1A, ARL8A, ARPC2, ASB2, ASPH,
ATAD3A, ATG2A, ATP1A1, ATP1B3, ATP2A2, ATP5F1A, ATP5F1C, ATP5F1D, ATP5MF, ATP5MG, ATP5MK, ATP5PB, ATP5PD, ATP5PF, ATP5PO, ATXN10, ATXN2L, AUP1, AURKB, BAG2, BAIAP2L1, BAX, BAZ1A, BCAP31, BCAS2,
BCLAF1, BICD1, BID, BMS1, BRD2, BRD4, BRD7, BRD8, BRF1, BSG, BTAF1, BUB1, BUB1B, BUB3, BYSL, BZW1, C1QBP, C3, CAD, CALM1, CANX, CAPG, CAPRIN1, CAPZA1, CARD10,
CAVIN1, CAVIN3, CCAR1, CCDC106, CCDC124, CCDC47, CCDC85C, CCDC86, CCNB1, CCT2, CCT3, CCT4, CCT5, CCT6A, CCT7, CCT8, CDC16, CDC20, CDC23, CDC27, CDC42, CDC42EP1, CDC5L, CDC73, CDIPT,
CDK9, CDKN2AIP, CEP250, CEPT1, CFL1, CGN, CHCHD3, CHCHD6, CHD1L, CHD4, CHD8, CHEK1, CHERP, CHM, CHP1, CIAO1, CIRBP, CKAP4, CKAP5, CLASP1, CLASP2, CLCF1, CLINT1, CLN6, CLPB,
CLPP, CLPX, CLTA, CNN1, CNOT1, CNOT10, CNOT12, CNOT3, CNP, CNTRL, COIL, COPA, COPB1, COPB2, COPG1, COPG2, COPS5, COX17, COX4I1, COX5A, COX6C, COXFA4, CPSF1, CPSF2, CPSF3,
CPSF6, CPSF7, CPT1A, CPT2, CSE1L, CSTF3, CTCF, CTNNA1, CTNNB1, CTNND1, CTTN, CUL1, CUL3, CWC15, CWC27, CYB5B, CYB5R3, DAD1, DAP3, DARS1, DAZAP1, DBN1, DCTN2, DDB1, DDOST,
DDRGK1, DDX1, DDX17, DDX18, DDX19A, DDX19B, DDX21, DDX27, DDX28, DDX39A, DDX39B, DDX3X, DDX41, DDX42, DDX47, DDX5, DDX50, DDX54, DDX56, DDX6, DEPDC7, DHCR24, DHCR7, DHRS7, DHRS7B,
DHX15, DHX9, DIAPH1, DIDO1, DKC1, DLGAP4, DMAP1, DNAJA1, DNAJA2, DNAJA4, DNAJB1, DNAJB11, DNAJC11, DNAJC13, DNAJC7, DNAJC9, DNM1L, DNM2, DNTTIP1, DOCK5, DOCK8, DOK6, DPM1, DPY30, DRG1,
DSP, DTYMK, DYNC1H1, DYNC1LI1, DYNC1LI2, E2F1, ECPAS, ECT2, EDC4, EEF1A1, EEF1A2, EEF1B2, EEF1G, EEF2, EFTUD2, EHD1, EHD4, EHMT1, EIF2A, EIF2B4, EIF2D, EIF2S1, EIF2S3, EIF3A, EIF3B,
EIF3C, EIF3E, EIF3G, EIF3H, EIF3I, EIF4A1, EIF4A2, EIF4A3, EIF4G2, EIF5B, ELAVL1, ELF2, ELOB, ELOC, ELP1, EMD, EMG1, ENAH, EP300, EPB41L1, EPB41L3, EPB41L5, EPHX1, EPPK1, EPRS1,
EPS15L1, EPS8L2, ERAL1, ERCC1, ERCC6L, ERLIN2, ERP44, ESF1, ESR1, ESR2, ESYT1, ESYT2, ETF1, ETV6, EWSR1, EXOC2, EXOC4, EXOC5, EXOC7, EXOSC10, EXOSC4, EXOSC5, EXOSC6, FAF1, FAF2,
FAM120A, FAM162A, FAM186B, FANCD2, FANCI, FAR1, FASN, FBL, FEN1, FERMT1, FGFBP1, FHOD1, FIP1L1, FKBP8, FLG, FLNB, FLNC, FMR1, FOXK1, FOXK2, FTSJ3, FUBP1, FUS, FXR1, FXR2,
G3BP1, G3BP2, GANAB, GAPDH, GATAD2A, GCC2, GCDH, GCN1, GEMIN4, GEMIN6, GFAP, GID8, GIGYF1, GLUD1, GMPS, GNAS, GNB3, GNL2, GNL3, GOLGA3, GOLGA4, GOLGB1, GPATCH4, GPS2, GRWD1,
GSDME, GSN, GSPT1, GTF2I, GTF3C1, GTF3C2, GTF3C3, GTF3C4, GTF3C6, GTPBP1, GTPBP10, GTPBP4, GULP1, H1-10, H1-2, H1-5, H2BC12L, H4C6, HACD3, HADHA, HADHB, HARS2, HAUS7, HAX1, HBS1L,
HCFC1, HCFC2, HDAC1, HDAC2, HDLBP, HEATR1, HEATR4, HELLS, HEXIM1, HIC2, HIGD1A, HIP1R, HIRA, HLTF, HM13, HNF4A, HNRNPA0, HNRNPA1, HNRNPA2B1, HNRNPA3, HNRNPAB, HNRNPC, HNRNPCL1, HNRNPD, HNRNPDL,
HNRNPF, HNRNPH1, HNRNPH2, HNRNPK, HNRNPL, HNRNPM, HNRNPR, HNRNPU, HNRNPUL2, HP1BP3, HPSE, HR, HSD17B12, HSP90AA1, HSP90AB1, HSP90B1, HSPA12A, HSPA1B, HSPA4, HSPA4L, HSPA5, HSPA6, HSPA8, HSPA9, HSPB1,
HSPBP1, HSPD1, HSPH1, HTATSF1, HUWE1, HYOU1, IARS1, IFIH1, IGF2BP2, IGF2BP3, ILF2, ILF3, IMMT, IMPDH2, INTS1, INTS3, INTS6, INTS8, IPO5, IPO7, IPO9, IQGAP1, IRAK1, IRS4, ITPK1,
KANK2, KANSL1, KARS1, KATNAL2, KCTD12, KDELR2, KDM1A, KHDRBS1, KHSRP, KIF11, KIF21A, KIF2C, KIF4A, KNL1, KPNA2, KPNB1, KRI1, KRTCAP2, LACTB, LAD1, LAGE3, LAMA5, LAMB1, LAMP1, LARP1,
LARP4, LARS1, LAS1L, LENG9, LETM1, LIMA1, LIMS1, LMAN1, LMAN2, LMNA, LMO7, LONP1, LRPPRC, LRRC1, LRRC40, LRRC59, LRWD1, LYAR, LYPLAL1, LZTR1, M6PR, MACF1, MAD1L1, MAD2L1, MAGED1,
MAGED2, MAGEE2, MAGT1, MAIP1, MAP2K4, MAP2K7, MAP7, MARK2, MARS1, MAT2A, MATR3, MAX, MBD3, MCM3, MCM5, MDN1, MED1, MED12, MED12L, MED13, MED14, MED16, MED17, MED23, MED24,
MED27, MED4, MELK, MGME1, MICOS13, MICU2, MIDEAS, MKI67, MLF2, MLLT1, MLLT11, MMS19, MOGS, MPHOSPH10, MPP2, MRE11, MRM1, MRPL12, MRPL15, MRPL18, MRPL40, MRPL41, MRPL44, MRPL45, MRPS12,
MRPS14, MRPS15, MRPS17, MRPS18B, MRPS2, MRPS21, MRPS22, MRPS23, MRPS26, MRPS27, MRPS28, MRPS31, MRPS5, MRPS7, MRPS9, MSH2, MSH6, MTA1, MTA2, MTA3, MTDH, MTHFD2, MTOR, MTREX, MVP,
MYBBP1A, MYC, MYH13, MYH14, MYH4, MYH7, MYH7B, MYH9, MYL6, MYLK2, MYO15B, MYO1C, MYO1D, MYO3B, NAA38, NACC1, NAP1L1, NARS1, NAT10, NBN, NBPF8, NCAPD2, NCAPD3, NCAPH, NCBP1,
NCOA3, NCOR1, NDC80, NDUFA13, NDUFA5, NDUFA8, NDUFAF3, NDUFAF4, NDUFS3, NDUFS7, NEBL, NEFH, NELFB, NF1, NFKB2, NIBAN2, NIPBL, NIPSNAP1, NKRF, NOA1, NOC2L, NOC3L, NOC4L, NOLC1, NOM1,
NOMO3, NONO, NOP14, NOP16, NOP53, NOP56, NOP9, NPM1, NRG1, NRIP1, NSF, NSUN2, NSUN5, NUCLEOLIN, NUDC, NUDT21, NUF2, NUP107, NUP155, NUP205, NUP93, ORC2, ORC3, OSBPL8, OSGEP,
OXSR1, PABPC1, PABPC1L, PABPC3, PABPC5, PABPN1, PAK4, PARP1, PARVA, PARVB, PAXIP1, PBRM1, PCBP1, PCBP2, PCNA, PCNT, PCYOX1, PDLIM7, PELO, PELP1, PES1, PFKM, PFKP, PGRMC1, PGRMC2,
PHB1, PHB2, PHGDH, PI4KA, PICALM, PIK3R4, PIP, PKN2, PKP3, PLCD3, PLEC, PLK1, PLRG1, PNKD, PNN, PNO1, PNPLA6, POLD1, POLDIP2, POLR1A, POLR1C, POLR1E, POLR1G, POLR2E, POLR2H,
POLR3C, POLR3D, POLR3E, POLRMT, POM121, POP1, PPFIA1, PPM1D, PPP1CA, PPP1R10, PPP2CA, PPP2CB, PPP2R1A, PPP2R1B, PPP2R5C, PPP2R5E, PPP6C, PPP6R3, PPRC1, PRCC, PRDX3, PRDX4, PREPL, PRKDC, PRKRA,
PRMT1, PROSER2, PRP4K, PRPF19, PRPF3, PRPF31, PRPF4, PRPF6, PRPF8, PRPH, PRRC2C, PSMC1, PSMC2, PSMC3, PSMC4, PSMC5, PSMC6, PSMD1, PSMD11, PSMD12, PSMD13, PSMD2, PSMD3, PSMD6, PSTPIP2,
PTBP1, PTBP2, PTBP3, PTCD3, PTPN23, PTRH2, PUF60, PUM1, PUM3, PURA, PURB, PUS1, PWP1, QARS, RAB10, RAB11A, RAB14, RAB1B, RAB21, RAB5C, RAB6A, RAB7A, RACGAP1, RACK1, RAD18,
RAD23A, RAD50, RALY, RANBP1, RANBP2, RANBP9, RANGAP1, RARS1, RAVER1, RBBP4, RBBP5, RBBP7, RBM10, RBM14, RBM15, RBM17, RBM19, RBM25, RBM26, RBM28, RBM3, RBM39, RBM4, RBM42, RBM43,
RBM45, RBM47, RBM7, RBMX, RBMXL2, RCN2, RCOR1, RFC1, RFC2, RFC3, RFC4, RFC5, RFT1, RFX1, RFX5, RHBDD2, RIF1, RIMS2, RMDN3, RNF130, RNF17, RNF32-DT, ROCK2, RPF2, RPL10,
RPL10A, RPL12, RPL13, RPL13AP3, RPL15, RPL17, RPL18, RPL18A, RPL19, RPL21, RPL22, RPL23, RPL23A, RPL24, RPL26, RPL26L1, RPL27, RPL27A, RPL29, RPL3, RPL31, RPL32, RPL35, RPL36, RPL36AL,
RPL38, RPL3L, RPL4, RPL5, RPL6, RPL7, RPL7A, RPL8, RPLP0, RPLP1, RPLP2, RPN1, RPN2, RPS10, RPS11, RPS12, RPS13, RPS14, RPS15, RPS15A, RPS16, RPS17, RPS18, RPS2, RPS23,
RPS24, RPS25, RPS26, RPS27, RPS27L, RPS28, RPS29, RPS3, RPS3A, RPS4X, RPS4Y1, RPS6, RPS6KA4, RPS6KB2, RPS7, RPS8, RPS9, RPSA, RRBP1, RRP1, RRP12, RRP1B, RSL1D1, RTCB, RTRAF,
RUVBL1, RUVBL2, RXRB, S100A11, SACM1L, SART1, SCAF8, SCAMP3, SCN1A, SCO2, SCRIB, SCYL2, SDAD1, SDF2L1, SDF4, SDHA, SEC22B, SEC23A, SEC24C, SEC61A1, SEC61B, SEH1L, SEMG2, SENP3, SEPTIN9,
SERBP1, SETX, SF3A1, SF3A2, SF3A3, SF3B1, SF3B2, SF3B3, SFI1, SFPQ, SFXN1, SGPL1, SHC1, SHROOM3, SIN3A, SIPA1L2, SKP1, SLC16A1, SLC1A3, SLC1A5, SLC25A1, SLC25A10, SLC25A11, SLC25A12, SLC25A13,
SLC25A18, SLC25A19, SLC25A21, SLC25A22, SLC25A3, SLC25A33, SLC25A4, SLC25A5, SLC25A6, SLC27A2, SLC2A1, SLC37A4, SLC39A7, SLC3A2, SLC7A5, SLC7A6, SLIRP, SLTM, SMARCA5, SMARCAD1, SMARCB1, SMARCC1, SMARCC2, SMARCD1, SMARCE1,
SMC1A, SMC2, SMC3, SMC4, SMCHD1, SMN2, SMTN, SNAPC4, SND1, SNRNP200, SNRNP40, SNRNP70, SNRPA, SNRPA1, SNRPB2, SNRPC, SNRPD1, SNRPD2, SNRPD3, SNRPE, SNRPF, SNW1, SNX12, SNX2, SOX15,
SPEN, SPOUT1, SPRR1B, SPTAN1, SPTBN1, SPTBN2, SPTLC1, SRA1, SREK1, SRP14, SRP54, SRP68, SRP72, SRP9, SRPRB, SRRM1, SRRM2, SRSF1, SRSF11, SRSF2, SRSF4, SRSF5, SRSF7, SSR1, SSR3,
SSR4, SSUH2, ST13, STAB1, STAG2, STAT1, STAT2, STAT3, STAU1, STIP1, STK24, STK31, STOML2, STT3A, STUB1, SUGT1, SUMO1, SUPT16H, SURF6, SV2A, SYMPK, SYNCRIP, SYNE1, SYNGAP1, SYNGR1,
SYNJ2BP, TAF1, TAF10, TAF15, TAF5L, TAGLN2, TANC2, TARDBP, TARS2, TBL1XR1, TBP, TCF21, TCF4, TCOF1, TCP1, TECR, TEX10, TFB2M, TFRC, THAP1, THOC2, THOC6, THRAP3, TIAL1, TIMM10,
TIMM13, TIMM23, TIMM50, TIMMDC1, TJP1, TLN1, TLN2, TM9SF2, TMED10, TMED2, TMEM109, TMEM205, TMEM33, TMOD3, TMPO, TMX1, TNFAIP2, TNPO1, TNPO2, TNPO3, TNS2, TOGARAM1, TOMM22, TOMM70, TOP1,
TP53, TPR, TPX2, TRAFD1, TRAP1, TRIM21, TRIM24, TRIM28, TRIP13, TRMT112, TRMT1L, TRMT6, TRMT61A, TRRAP, TRUB1, TSG101, TSLIG3B, TSR1, TTC1, TTC21B, TUBA1A, TUBA1B, TUBA1C, TUBA4A, TUBB,
TUBB2A, TUBB2B, TUBB3, TUBB4A, TUBB4B, TUBB6, TUBG1, TUBGCP2, TUBGCP3, TUBGCP4, TUFM, TWF1, TXN, U2AF1, U2AF2, U2SURP, UBA5, UBA52, UBC, UBE2C, UBE2M, UBE2N, UBE2S, UBL4A, UBN1,
UBR3, UCHL5, UFL1, UMPS, UNC45A, UPF1, UPF2, UQCRC1, UQCRC2, USO1, USP10, USP24, USP39, USP7, UTP14A, UTP23, UTP3, VAMP3, VAPA, VAT1, VCP, VDAC1, VDAC2, VIM, VMAC,
VPS33A, VPS33B, VPS36, VPS41, VPS51, WDR18, WDR33, WDR6, WDR62, WNK4, WRNIP1, XPO1, XPO5, XPOT, XRCC5, XRCC6, XRN2, YBX1, YBX3, YEATS4, YLPM1, YWHAB, YWHAE, YWHAZ, ZBTB7C,
ZC3H18, ZC3H4, ZC3HAV1, ZC3HC1, ZCCHC3, ZFP91, ZFR, ZMPSTE24, ZNF326, ZNF512B, ZNF638, ZNF787, ZNG1F, ZSWIM9
